Organism: Homo sapiens
Source: KEA3, ARCHS4.coexp library
Content: genes co-expressed with the kinase across public RNA-seq samples

Co-expressed genes (300):
PSTPIP2, LRRC32, TLN1, PDE5A, GLYATL1P1, MIR1199, MYL9, LY6G6E, H3C10, RAB27B, GGTA1P, EFHC2, TMEM158, DAPP1, GRK5, DAP, OR2W3, TMEM50A, CDH11, SMIM3, MAP3K7CL, LSMEM1, CXCR2P1, FAM81B, PRKAR2B,
NEXN, ALOX12, GP1BB, TGFB1I1, HACD4, THEM5, TRIM58, RGS6, GP5, PTPN18, BPIFB3, ESAM, MTPN, ACRBP, PARVA, ITGAV, ENDOD1, ENKUR, LOX, SAMD14, DAB2, WHAMMP2, LRRC8D, TMBIM1, DDX11L1,
MPP1, PRUNE1, LAMP1, MYOF, SMPD1, MRC2, FRMD3, MINDY1, CTDSPL, ARHGAP18, PDGFRB, PTCRA, LAMC1, PPBPP2, BEND2, KIF28P, RHOBTB1, VSIG2, TAX1BP3, LAMTOR1, RAB4A, COL6A2, FRMD6, SLC35D3, LY6G6D,
SPARC, VCL, PDZK1IP1, FNDC3B, OR2B6, FKBP9, DDX11L9, ITGB5, PTP4A2P2, PTGS1, MFSD2B, SLFN14, MARCHF2, SELP, USP12, LEPROT, SMOX, CAVIN2, PXDC1, GFI1B, GUCY1B1, MGLL, RAB37, PRR7, F13A1,
MAX, LIMS3, LGALSL, MMP14, GNG11, TUBB1, TGFB1, NOMO2, EVA1B, NEK7, PEAR1, STOM, NCOA4, MBNL1, MSRB3, TMEM140, RUFY1, LIMS1, ST3GAL3, SCGB1C1, SCFD2, AGPAT1, CABP5, DDX11L10, TRAPPC3L,
SMIM5, NT5M, NT5C3A, PCSK6, UXS1, GCOM1, ITGB3, ACTN1, RRM2P3, SLAIN2, METTL21EP, RAB32, ITGA2B, PPBP, GMPR, GSTA6P, TWSG1, CETP, EFEMP2, CYB5R3, PHETA2, EIF2AK1, CALD1, CD226, GP9,
PF4V1, GP6, GRB14, EHD2, CDKN2D, PIP4P2, E2F6P4, SLC24A3, RYBP, CDK2AP1, SPDYC, MSANTD3, AQP10, CMPK1, ADAMTS2, KIF2A, LGALS12, GRAP2, MEPCE, CA2, RGS18, MFSD1, CKAP4, DDX11L2, WDR1,
TRIM40, CFAP161, UBL4A, ADAM9, RGS10, PDGFC, ANO6, CALU, SPX, DDR2, CALHM5, TREML1, RPL23AP7, COL6A3, ILK, RAB11A, F2R, TUBA4A, OST4, TLR5, MFAP3L, SH3BGRL2, PTPN12, UBXN11, MMD,
TAGLN2, PF4, DSE, FN1, CCDC92, MYZAP, PLEKHO1, TMEM40, TPM4, EHD3, GAS2L1, FBN1, XK, MMP2, CD151, CYB5R1, UBE2H, BMP6, PROSER2, ITGB1, SLC10A3, ANXA5, SNN, MEIS3P2, RSU1,
AFAP1, EGF, MCUR1, SNAP23, ARHGAP6, TPST2, ECE1, ELK3, CAPN2, CCDC175, PLA2G12A, MGAT4B, CMTM5, ABLIM3, LTBP1, H2AC6, SAV1, COL6A1, LTBP2, SKAP2, SPOCD1, MXRA8, PROS1, PLAAT1, CTSA,
CAPZA2, RASA3, FAXDC2, VEGFC, TSPAN9, KCTD20, PDLIM1, FSTL1, PGRMC1, FERMT3, CDC14B, TRAM1, MLH3, ASAP1, CLEC1B, LHFPL2, NCBP2L, TMEM185A, MYLK, NCK2, TNFSF4, CLIC4, PLEKHA8P1, SUSD1, GPR55,
RAB31, RNF11, PCGF5, GNA12, NAT8B, BICD2, TMEM91, GASK1A, ELOVL7, NPTN, LOXL2, AGBL5, COL1A1, GP1BA, PACSIN2, ZNF185, PAPSS2, CPNE5, COL12A1, TUBA8, SCGB1C2, TIMP2, CCNY, LY6G6F, TSPAN33

Kinase: ACVR1 (activin A receptor type 1)
